Organism: Drosophila melanogaster
Source: FlyBase phenotype annotations (phenotypic class, or the anatomical structure affected)

Genes whose perturbation gives this phenotype (1):
- D (Dichaete): D<87> (somatic clone) PMID:10625538

Phenotype: first segment of antenna
Proximal-most segment of the antenna. It is a narrow ring which bears on its dorsal side a medial group of four and a single lateral bristle. Its pigmentation and hair pattern are similar to those of the prefrons.
Identifier: FBbt:00004513
Synonyms: antennal segment 1; scape
Parent terms: is a segment of antenna
